Organism: Candida parapsilosis CDC317
Source: Gene Ontology annotations
Aspect: biological process
Evidence codes: IEA electronic annotation

Genes annotated directly (2):
- CNT (Cntp): acts upstream of or within, IEA
- CPAR2_402410: acts upstream of or within, IEA

GO term: nucleoside transmembrane transport
The directed movement of nucleoside across a membrane.
Identifier: GO:1901642
Synonyms: nucleoside membrane transport
Parent terms: is a nucleoside transport; is a transmembrane transport
